# membrane raft organization

Organism: Candida albicans SC5314
Source: Gene Ontology annotations
Aspect: biological process
Evidence codes: IMP mutant phenotype

A process that is carried out at the cellular level which results in the assembly, arrangement of constituent parts, or disassembly of membrane rafts, small (10-200 nm), heterogeneous, highly dynamic, sterol- and sphingolipid-enriched membrane domains that compartmentalize cellular processes.

Genes annotated directly (2):
- CBK1 (serine/threonine protein kinase): acts upstream of or within, IMP PMID:18843050
- MOB2 (Mob2p): acts upstream of or within, IMP PMID:18843050

Further genes annotated to more specific terms (5):
- ACT1 (actin)
- ERG11 (sterol 14-demethylase)
- QDR1 (multidrug transporter)
- QDR2 (Qdr2p)
- QDR3 (Qdr3p)

Identifier: GO:0031579
Synonyms: lipid raft organization; membrane raft organisation
Parent terms: is a membrane organization
Child terms with annotated genes: membrane raft assembly (3); membrane raft distribution (2)
